PTPRS (Homo sapiens): relations recorded in MSigDB transcription factor motif sets

PTPRS has its expression controlled by CBFA2T2; CBFA2T3; NHLH1; REPIN1; RUNX1; TFAP4.